# single-stranded DNA binding

Organism: Schizosaccharomyces pombe
Source: Gene Ontology annotations
Aspect: molecular function
Evidence codes: EXP inferred from experiment; IBA biological aspect of ancestor; IDA direct assay; IEA electronic annotation; ISO sequence orthology; ISS sequence or structural similarity

Binding to single-stranded DNA.

Genes annotated directly (37):
- cnd1 (condensin complex non-SMC subunit Cnd1): contributes to, IDA PMID:22645654
- mcm6 (MCM DNA helicase complex subunit Mcm6): contributes to, IDA PMID:10770926; IDA PMID:16829518
- smc6 (Smc5-6 complex SMC P-loop ATPase subunit Smc6): enables, IDA PMID:28134253; IBA
- mis4 (adherin Mis4): enables, IDA PMID:33176147
- pfh1 (DNA repair and recombination protein): enables, IBA; IEA
- spp2 (DNA primase large subunit Spp2): contributes to, ISO
- cnd3 (condensin complex non-SMC subunit Cnd3): contributes to, IDA PMID:22645654
- cdc23 (MCM-associated protein Mcm10): enables, EXP PMID:14766746; IEA; IBA
- ssb2 (single-stranded DNA-binding protein Ssb2): contributes to, IDA PMID:8702843
- prf1 (RNA polymerase II-associated Paf1 complex protein): enables, IDA PMID:32366382
- rti1 (DNA repair and recombination protein): enables, IDA PMID:17208257; IEA
- cnd2 (condensin complex non-SMC subunit Cnd2): contributes to, IDA PMID:22645654
- upf1 (ATP-dependent RNA helicase Upf1): enables, ISS
- rad16 (DNA repair endonuclease XPF): enables, IEA; IBA
- sfr1 (DNA recombination mediator Sfr1): enables, IDA PMID:22405003
- pol1 (DNA-directed DNA polymerase alpha catalytic subunit POL1): enables, IDA PMID:7501454; IBA
- cut14 (condensin complex SMC subunit Smc2): contributes to, IDA PMID:22645654
- rrp1 (ATP-dependent DNA helicase): enables, IDA PMID:34157114
- rad51 (RecA family recombinase RAD51): enables, IDA PMID:15899844; IDA PMID:16921379; IDA PMID:22405003; IDA PMID:25165823; 4 more
- mcm7 (DNA replication licensing factor Mcm7): contributes to, IDA PMID:10770926; IDA PMID:16829518
- clr4 (histone lysine H3-K9 methyltransferase (Suv39) Clr4): enables, IDA PMID:22727667
- ctp1 (CtIP family endonuclease): enables, IDA PMID:25580577
- rim1 (single-strand DNA-binding protein Rim1): enables, IDA PMID:17312948; IEA; IBA
- dmc1 (RecA family recombinase DMC1): enables, IDA PMID:15899844; IDA PMID:16921379; IDA PMID:24186976; IBA
- ssb3 (DNA replication factor A subunit Ssb3): contributes to, IDA PMID:8702843
- cut3 (condensin complex SMC subunit Smc4): contributes to, IDA PMID:22645654
- SPOM_SPCC737.07C (DNA polymerase alpha-associated DNA helicase A): enables, ISS
- ssb1 (DNA replication factor A subunit Ssb1): contributes to, IDA PMID:8702843 | enables, EXP (part of response to intra-S DNA damage checkpoint signaling) PMID:28806726; IEA
- dpb2 (DNA polymerase epsilon catalytic subunit B Dpb2): contributes to, ISO
- rad52 (DNA recombination mediator Rad52 (previously Rad22)): enables, IDA PMID:17208257; IDA PMID:24186976; EXP (happens during replication-born double-strand break repair via sister chromatid exchange) PMID:30104346; IEA
- wss2 (ubiquitin/metalloprotease fusion protein): enables, IDA PMID:27871365
- mcm4 (MCM DNA helicase complex subunit Mcm4): contributes to, IDA PMID:10770926; IDA PMID:16829518
- smc5 (Smc5-6 complex SMC P-loop ATPase subunit Smc5): enables, IDA PMID:28134253; IBA
- fbh1 (DNA helicase I, ubiquitin ligase F-box adaptor Fbh1): enables, IDA PMID:25165823
- sub1 (transcription coactivator PC4): enables, IDA PMID:18459978
- hnt3 (aprataxin-like protein): enables, IDA PMID:21984210; IBA
- thf1 (C1-5,6,7,8-tetrahydrofolate (THF) synthase, trifunctional enzyme Thf1): enables, IDA PMID:8226914

Genes annotated directly: enables, IBA (9):
swi10 mcm5 mcm2 mcm3 drc1 cdc45 rad57 lon1 tdp1

Genes annotated directly: enables, IEA (6):
mgm101, mhr1, rad13, rhp18, rpc82, tsn1

Complexes and other annotated entities (3):
- DNA polymerase alpha:primase complex: enables, IDA PMID:14766746
- MCM complex: enables, IDA PMID:10770926
- Replication protein A complex: enables, IDA PMID:8702843

Further genes annotated to more specific terms (5):
est1, pot1, rad50, stn1, ten1

Identifier: GO:0003697
Synonyms: ssDNA binding
Parent terms: is a DNA binding
Child terms with annotated genes: sequence-specific single stranded DNA binding (7); DNA/DNA annealing activity (4)
